# mitochondrial NAD transmembrane transport (GO:1990549)

Organism: Mus musculus
Source: miEAA, GO Annotations indirect mature

microRNAs (21):
mmu-miR-1192, mmu-miR-1195, mmu-miR-1199-5p, mmu-miR-139-5p, mmu-miR-181a-5p, mmu-miR-298-5p, mmu-miR-3082-5p, mmu-miR-3089-5p, mmu-miR-329-3p, mmu-miR-362-3p, mmu-miR-363-5p, mmu-miR-466i-3p, mmu-miR-495-3p, mmu-miR-5135, mmu-miR-665-3p, mmu-miR-703, mmu-miR-706, mmu-miR-709, mmu-miR-759, mmu-miR-804, mmu-miR-876-5p
